Organism: Homo sapiens
Source: Gene Ontology annotations
Aspect: molecular function
Evidence codes: IDA direct assay; IEA electronic annotation; IGI genetic interaction

Genes annotated directly (4):
- SLC16A10 (solute carrier family 16 member 10): enables, IDA PMID:11827462; IEA
- SLC3A2 (solute carrier family 3 member 2): enables, IGI with SLC7A5 (has target start location external side of plasma membrane; has target end location cytoplasmic side of plasma membrane; has input phenylalanine; part of phenylalanine transport) PMID:15589117
- SLC6A14 (solute carrier family 6 member 14): enables, IDA PMID:10446133
- SLC7A5 (solute carrier family 7 member 5): enables, IGI with SLC3A2 (has target start location external side of plasma membrane; has target end location cytoplasmic side of plasma membrane; has input phenylalanine; part of phenylalanine transport) PMID:15589117

Further genes annotated to more specific terms (7):
SLC7A1, SLC15A4, SLC36A4, SLC43A2, SLC66A1, SLC38A5, SLC38A3

GO term: aromatic amino acid transmembrane transporter activity
Enables the transfer of aromatic amino acids from one side of a membrane to the other. Aromatic amino acids have an aromatic ring.
Identifier: GO:0015173
Parent terms: is a carboxylic acid transmembrane transporter activity
Child terms with annotated genes: L-histidine transmembrane transporter activity (5); L-tyrosine transmembrane transporter activity (1); L-phenylalanine transmembrane transporter activity (2); L-tryptophan transmembrane transporter activity (3)
